Compounds and their targets, DGIdb
Organism: Homo sapiens
Each line gives the genes, then the name.

EHMT2 (DTC) -> MRS-1845
EHMT2 (DTC) -> SEROTONIN HYDROCHLORIDE
EHMT2 (DTC) -> NCG-C00094408-01
EHMT2 (DTC) -> SQ-789
EHMT2 (DTC) -> DIHYDRALAZINE
EHMT2 (DTC) -> ACETAMIDE
EHMT2 (DTC) -> HARPAGOSIDE
EHMT2 (DTC) -> PT-102
EHMT2 (DTC) -> TCMDC-125435
EHMT2 (DTC) -> TCMDC-123852
EHMT2 (DTC) -> TCMDC-124328
EHMT2 (DTC) -> ENOXAMAST
EHMT2 (DTC) -> 1-AMINOCYCLOHEXANECARBOXYLIC ACID
EHMT2 (DTC) -> NSC-93817
EHMT2 (DTC) -> VANILLYLMANDELIC ACID
EHMT2 (DTC) -> NSC-16736
EHMT2 (DTC) -> TCMDC-125734
EHMT2 (DTC) -> HYPOTAURINE
EHMT2 (DTC) -> CLORINDIONE
EHMT2 (DTC) -> GNF-PF-989
EHMT2 (DTC) -> GNF-PF-3445
EHMT2 (DTC) -> LISINOPRIL HYDRATE
EHMT2 (DTC) -> COCLAURINE
EHMT2 (DTC) -> IPRONIAZID PHOSPHATE
EHMT2 (DTC) -> OLPRINONE
EHMT2 (DTC) -> GNF-PF-2905
EHMT2 (DTC) -> GNF-PF-4837
EHMT2 (DTC) -> PIRENZEPINE HYDROCHLORIDE
EHMT2 (DTC) -> 5-METHOXY DMT OXALATE
EHMT2 (DTC) -> DMPP
EHMT2 (DTC) -> DSM-97
EHMT2 (DTC) -> NICOTINE BITARTRATE
EHMT2 (DTC) -> PIPERIDINE-2,3-DICARBOXYLIC ACID
EHMT2 (DTC) -> SJ000240587
EHMT2 (DTC) -> METHYLSELENOCYSTEINE
EHMT2 (DTC) -> TCMDC-125840
EHMT2 (DTC) -> GNF-PF-3702
EHMT2 (DTC) -> E-64C
EHMT2 (DTC) -> GNF-PF-1631
EHMT2 (DTC) -> 4-AMINOBENZAMIDINE DIHYDROCHLORIDE
